Organism: Homo sapiens
Source: Orphanet rare diseases and associated genes

Associated genes (3):
- LTBP3 (latent transforming growth factor beta binding protein 3): disease-causing germline mutation(s), PMID:27068007
- ADAMTSL2 (ADAMTS like 2): disease-causing germline mutation(s), PMID:20301776
- FBN1 (fibrillin 1): disease-causing germline mutation(s), PMID:20301776 PMID:21683322

Disease: Geleophysic dysplasia
A rare skeletal dysplasia characterized by short stature, prominent abnormalities in hands and feet, and a characteristic facial appearance (described as "happy'').
Identifier: ORPHA:2623
Parent terms: is a Acromelic dysplasia
